# Crigler-Najjar syndrome

Organism: Homo sapiens
Source: Alliance of Genome Resources disease annotations
Evidence codes: IAGP association of genotype and phenotype; IEA electronic annotation; IMP mutant phenotype

A bilirubin metabolic disorder that involves a build up of bilirubin as bilirubin is not being broken down as a result of a lack or deficiency of the enzyme uridine diphosphate glycosyltransferase (UGT).

Associated genes (1):
- UGT1A1 (UDP glucuronosyltransferase family 1 member A1): implicated, IAGP PMID:9497253; IMP PMID:24285217; IMP PMID:22094718; 3 more | implicated via orthology, IEA based on Ugt1a1 (Rno)

Identifier: DOID:3803
Synonyms: bilirubin UDP glucuronyl transferase deficiency; Crigler Najar Syndrome; Crigler-Najjar syndrome, type I; Familial Nonhemolytic Unconjugated Hyperbilirubinemia; Hereditary Unconjugated Hyperbilirubinemia
Parent terms: is a syndrome; is a bilirubin metabolic disorder; is a Hereditary Hyperbilirubinemia
